Organism: Macaca mulatta
Source: Gene Ontology annotations
Aspect: biological process
Evidence codes: IEA electronic annotation

Genes annotated directly: involved in, IEA (5):
RRP7A, AURKA, CCDC66, HDAC6, NEDD9

Further genes annotated to more specific terms (1):
- KIF19 (kinesin family member 19)

GO term: cilium disassembly
A cellular process that results in the breakdown of a cilium.
Identifier: GO:0061523
Synonyms: cilium resorption
Parent terms: is a cilium organization; is a organelle disassembly
Child terms with annotated genes: axonemal microtubule depolymerization (1)
